Organism: Homo sapiens
Source: Harmonizome dataset Pathway Commons Protein-Protein Interactions
Set type: interacting protein
Association: protein-protein associations from low-throughput or high-throughput protein-protein interaction data
Measurement: association by data aggregation

Genes (767):
KPNA2, TUBB, SEC61B, H1-10, LGALS1, G3BP2, LRBA, HNRNPA2B1, YTHDF3, SCRIB, CKAP5, CPSF6, LAD1, CAPZB, NHP2, C19orf53, LSM1, ESF1, PAICS, NELFB, RSL1D1, PKM, PDF, DDX54, PCNA,
TJP2, SEC23B, GMPPB, LRRC47, FLOT2, AARS1, ATP5F1B, FUS, AIMP1, ALYREF, SERBP1, DTYMK, SSB, ITGA4, TRMT6, PECR, ACACA, ATP6V1B2, SNRPA, ABCF1, RFC1, VPS28, SLIRP, G3BP1, CPNE1,
IMP3, RPL7, HEXIM2, MYL12B, PPP2CA, NUCLEOLIN, PUS1, BYSL, POLR1C, RPS16, TOP1, FAU, PAFAH1B2, CNP, RPN1, NACA, AP2A1, DDX5, G6PD, ALDOA, SF3A3, HNRNPU, RPS24, NOP9, HNRNPF,
SMAP2, ST13, XRCC6, SNRPD1, HNRNPH3, HSPA1B, CSTF2, HARS1, ZW10, NSRP1, TUBB6, SYNCRIP, IK, ILF2, USP7, LSM6, PLK1, CPSF2, RFC4, EIF4G1, STIP1, DLD, POLR3C, PHB1, EIF2S3,
HARS2, SRP9, RPS23, POLR2H, H1-5, YWHAE, SNRNP70, TJP1, NXF1, RBM26, POLD2, ATP5F1C, FERMT3, EPRS1, DNAH1, MYBBP1A, ITGB1, MYL4, SET, RBM27, RALY, RBM22, GSTO1, FEN1, GTPBP4,
POP4, LARP1, COMT, NPLOC4, ERI1, LARS1, H1-4, SMARCC1, NOA1, CORO1C, RPS7, ABT1, DARS1, FIP1L1, MCM5, CSDE1, TSN, HNF4A, SRSF2, RAC1, SART1, TFB2M, MRM1, TOX4, PSMG1,
EIF3D, MARCKSL1, LUC7L2, BCLAF1, FSCN1, SRRT, TXN, TARS2, UBE2L3, TFAM, STXBP3, RPS29, HSPA8, CNOT1, ENO1, CAPZA1, PTBP1, XPO1, KRT31, EIF4A1, OLA1, POLR2E, RTCB, SLC3A2, ATP5F1A,
HNRNPLL, CLNS1A, ZC3H4, RPL28, YWHAB, RCC2, SMCHD1, RRP12, LRPPRC, NDUFA2, ASF1A, CTNND1, CAPRIN1, SFPQ, LDHB, RBM14, CORO1B, HNRNPA3, EIF3M, MRPS23, MAP1S, HSPA5, TRMT112, RPS28, HNRNPR,
RASAL3, TLN1, PSMA2, VAPA, DDX3Y, LYZ, GAPDH, KRT18, HNRNPH2, NARS2, RPS25, YES1, MTDH, STON2, PSPC1, LSM14B, PCBP2, RPL23A, SPATS2L, DHX9, TMEM214, NUP155, FDFT1, EPB41, MYH9,
H1-0, RAB5C, KCNAB2, GTF2I, DHX30, KRT10, DECR1, MACF1, SUPT4H1, NOP58, GLUD1, RFC5, H2BC12L, PHGDH, UBE2N, RAE1, MTHFD1, RPS12, TARDBP, KRT5, POLRMT, MAP4K4, UHRF1, PPID, SDHAF2,
ECPAS, RPL22, ESYT1, QKI, HDLBP, CFAP410, ZC3H15, HNRNPM, MAP4, PABPC1, NOB1, ZNF787, PSMB3, GLRX3, TBC1D4, PDCD10, PDCD5, LIG3, GSTK1, SRSF4, ASCC3, EWSR1, DPY30, MYL6, SDAD1,
EIF3A, HDAC1, TRMT61A, SUMO2, SND1, CDC5L, NUDT21, ZYX, CAND1, KHSRP, KRT1, EIF3H, RPP30, HMGA1, MARS1, PICALM, RPS6, H2AZ2, COBLL1, RAP1B, KPNB1, EIF3G, RPL13A, COPE, TFPI,
NSUN2, TRIM25, RUVBL1, DHX8, HADHA, CCT2, TSLIG2, PFKP, EEF1E1, LSM3, ARHGEF2, PGAM5, PABPC4, IMPDH2, ARL2, PSMA6, COPB1, CD2BP2, ACTR3, KANK2, HNRNPD, RPL3, BAG6, DDX6, SRSF9,
TPM3, SNU13, H4C6, FHOD1, GIGYF2, RAB11B, DDX47, CLTC, EMG1, HADHB, RBM42, TRIM28, ITGA5, RPL31, RPA2, TRMT2A, SNRPD3, XRN2, RPL26, ARHGEF1, EEF1B2, USP39, PI4KA, RPL26L1, PRP4K,
ACLY, C1QBP, PEG3, PRPF8, U2AF1, PDAP1, ILK, NDUFA9, IDI1, LSM7, NUP210, TIAL1, TTC9C, CFL1, RPP38, POLDIP3, KIDINS220, AHNAK, RPLP2, PPP2R1A, MSN, RPL38, AUH, PUS7, RPL5,
PUF60, DDX42, U2AF2, SNRPB2, BZW2, RPS27, RPL21, ACOT13, VPS26A, MCM6, AFDN, RPS13, IARS1, PELP1, NAT10, PES1, EIF4B, PTGES3, ADD3, SNRPA1, TBL2, HNRNPDL, LRRC59, RBMX, RPL29,
IPO5, PPP1CA, GTPBP1, AKR1C1, VASP, CLTB, SLC25A1, RPL17, BIN1, GMPS, MTHFD1L, IGF2BP3, BAG2, HSPA9, GART, RPL24, RPS14, KHDRBS1, DDX1, SNAP23, BUD23, XRCC5, API5, YWHAZ, ANXA2,
SAR1A, RPL10A, HEXIM1, RTRAF, PIP4K2A, TSLIG3A, PRPF31, RPS8, EIF3F, HMGB1, GRB7, GTF2E1, HMGB2, DIAPH1, NMT1, RFC2, SRSF5, SIPA1, RXRB, ACTBL2, PCBP1, RTCA, SNRNP200, NUP205, SMURF2,
RPL27A, TPR, RPL35, NME2, GDI2, PSMD13, PRDX3, POP5, PRPF19, SF3B1, EEF2, FXR1, EIF3L, RARS1, RPS17, MICU1, NAA38, HNRNPL, TSLIG3B, FLNA, QARS, LONP1, DHX16, GNE, RBM19,
RPS4Y2, AP2M1, PUS7L, PGK1, HSPG2, GNAI3, H3-3A, NOP56, AP2A2, PARP1, MTREX, RPL6, APOBEC3C, MDH2, PRKCB, TAF15, RPL36A, EIF3I, RPS3A, NDUFV2, RPS18, PGD, CAP1, SRSF3, MPP1,
FASTKD2, SMU1, ANXA1, EIF2S2, SUPT5H, PRPS2, NOLC1, CPSF3, ESYT2, FLOT1, PRKDC, KARS1, SREK1, PSMA5, RNH1, RSU1, EPN1, MYH10, RPS26, FARSB, LUC7L3, YBX1, DIS3, ACTN4, FLNB,
DKC1, DHX15, UBE2M, SEC22B, ZC3HAV1, PRPF4, NAPA, DUS3L, DAZAP1, IPO4, SRSF7, CCT4, TARS1, PSMB5, PRKCI, SUB1, USP10, GTF2E2, SSBP1, EIF5B, DHX38, SF3B2, HNRNPAB, CELF2, CSNK2A1,
PSMD11, PSMD1, SEPTIN2, SF1, DNAJC9, BUD31, DDX55, EXOSC6, RPL14, VPS35, GALE, DRG1, CSNK2B, MSH2, RAP2B, HNRNPK, EIF3K, ATIC, PEG10, THUMPD1, RPL23, SNRPC, THRAP3, LDHA, YWHAQ,
NARS1, MDN1, RPL12, MCM3, CBX3, MPO, EIF2S1, POLD3, IGBP1, ZRANB2, ADD1, YWHAG, SF3B3, H2AC1, NRF1, RAB35, GPKOW, PTBP3, PNO1, IGF2BP2, MPHOSPH10, HNRNPH1, EPB41L2, RFC3, EPS15,
PLBD2, SF3B5, RPS15, SRI, PRMT5, ALDH1B1, CCT5, CIRBP, RBBP4, SRP14, METTL1, TK1, LSM12, TRA2B, MRPS28, EIF5, PABPN1, CLIC2, PFKL, NONO, STX4, IGF2R, TTLL12, EIF4H, PSMC6,
GTF2B, YWHAH, RBM15, ELAVL1, SRSF6, SPTBN1, ILF3, RPA1, MARCKS, MATR3, GAR1, AP2B1, KRT2, NPM1, RPS15A, EIF3E, TKT, RPS3, NAPG, GRWD1, PDLIM5, IGF2BP1, ARF6, CACYBP, NDUFA5,
ASPH, RNMT, MRPS12, UBE4B, DDX3X, BROX, UBC, LASP1, RPL8, PBXIP1, NECAP2, STRAP, ERH, EIF3C, DDX18, RAB10, PSMB1, A1CF, UBAP2L, PRRC2A, DDX17, EFTUD2, LCP1, ARPC3, FUBP1,
RPS11, NDUFS3, POLD1, EIF3B, SEPTIN9, DDX39B, PA2G4, MCM2, HSD17B4, RPL4, STOM, MAPRE1, DBR1, CPSF1, CCAR1, RUVBL2, LSM2, MRPS34, MRPS6, RPS2, RPL15, CNN2, HNRNPA0, EXOSC4, BMP2K,
LSM14A, ITGAV, SNRPB, CAMK2G, GUF1, TRAP1, SGPL1, SHMT2, SNRPD2, RBM39, RPS10, H2BC11, RAB7A, EML4, GEMIN5, CPSF7, TUBB4B, POLR3A, NFATC2IP, DDX21, TFRC, NAA15, CHCHD1, TGM2, PRMT1,
FBL, HMGB3, PSMG2, MOGS, MRTO4, LUC7L, EHHADH, SRSF1, MSH6, HKDC1, RPS9, TIA1, ERLIN2, RECQL, VCL, SRSF11, RPL36, MRPL13, PRDX6, ARPC4, PDHB, RPS4X, SEC24C, HNRNPA1, IQGAP1,
DIMT1, RCC1, SNRPE, DNAJB1, NOC4L, CLIC5, ANP32B, NCBP1, PSMB2, RAB3GAP2, YTHDF2, PDIA6, AIMP2, POLR2C, FN1, DAB2, USP15

Gene set: RBM12
RNA binding motif protein 12. This gene encodes a protein that contains several RNA-binding motifs, potential transmembrane domains, and proline-rich regions. This gene and the gene for copine I overlap at map location 20q11.21. Alternative splicing in the 5' UTR results in four transcript variants. All variants encode the same protein. [provided by RefSeq, Nov 2010] (NCBI Entrez Gene Database, 10137)
Link: http://www.ncbi.nlm.nih.gov/gene/10137
